Organism: Homo sapiens
Source: Harmonizome dataset Reactome Pathways 2024
Set type: pathway
Association: protein-pathway associations from curated pathways
Measurement: association by literature curation

Genes (88):
- AURKAIP1 (aurora kinase A interacting protein 1)
- CHCHD1 (coiled-coil-helix-coiled-coil-helix domain containing 1)
- DAP3 (death associated protein 3)
- ERAL1 (Era like 12S mitochondrial rRNA chaperone 1)
- GADD45GIP1 (GADD45G interacting protein 1)
- GFM2 (GTP dependent ribosome recycling factor mitochondrial GFM2)
- KGD4 (alpha-ketoglutarate dehydrogenase subunit 4)
- MRPL1 (mitochondrial ribosomal protein L1)
- MRPL10 (mitochondrial ribosomal protein L10)
- MRPL11 (mitochondrial ribosomal protein L11)
- MRPL12 (mitochondrial ribosomal protein L12)
- MRPL13 (mitochondrial ribosomal protein L13)
- MRPL14 (mitochondrial ribosomal protein L14)
- MRPL15 (mitochondrial ribosomal protein L15)
- MRPL16 (mitochondrial ribosomal protein L16)
- MRPL17 (mitochondrial ribosomal protein L17)
- MRPL18 (mitochondrial ribosomal protein L18)
- MRPL19 (mitochondrial ribosomal protein L19)
- MRPL2 (mitochondrial ribosomal protein L2)
- MRPL20 (mitochondrial ribosomal protein L20)
- MRPL21 (mitochondrial ribosomal protein L21)
- MRPL22 (mitochondrial ribosomal protein L22)
- MRPL23 (mitochondrial ribosomal protein L23)
- MRPL24 (mitochondrial ribosomal protein L24)
- MRPL27 (mitochondrial ribosomal protein L27)
- MRPL28 (mitochondrial ribosomal protein L28)
- MRPL3 (mitochondrial ribosomal protein L3)
- MRPL30 (mitochondrial ribosomal protein L30)
- MRPL32 (mitochondrial ribosomal protein L32)
- MRPL33 (mitochondrial ribosomal protein L33)
- MRPL34 (mitochondrial ribosomal protein L34)
- MRPL35 (mitochondrial ribosomal protein L35)
- MRPL36 (mitochondrial ribosomal protein L36)
- MRPL37 (mitochondrial ribosomal protein L37)
- MRPL38 (mitochondrial ribosomal protein L38)
- MRPL39 (mitochondrial ribosomal protein L39)
- MRPL4 (mitochondrial ribosomal protein L4)
- MRPL40 (mitochondrial ribosomal protein L40)
- MRPL41 (mitochondrial ribosomal protein L41)
- MRPL42 (mitochondrial ribosomal protein L42)
- MRPL43 (mitochondrial ribosomal protein L43)
- MRPL44 (mitochondrial ribosomal protein L44)
- MRPL45 (mitochondrial ribosomal protein L45)
- MRPL46 (mitochondrial ribosomal protein L46)
- MRPL47 (mitochondrial ribosomal protein L47)
- MRPL48 (mitochondrial ribosomal protein L48)
- MRPL49 (mitochondrial ribosomal protein L49)
- MRPL50 (mitochondrial ribosomal protein L50)
- MRPL51 (mitochondrial ribosomal protein L51)
- MRPL52 (mitochondrial ribosomal protein L52)
- MRPL53 (mitochondrial ribosomal protein L53)
- MRPL54 (mitochondrial ribosomal protein L54)
- MRPL55 (mitochondrial ribosomal protein L55)
- MRPL57 (mitochondrial ribosomal protein L57)
- MRPL58 (mitochondrial ribosomal protein L58)
- MRPL9 (mitochondrial ribosomal protein L9)
- MRPS10 (mitochondrial ribosomal protein S10)
- MRPS11 (mitochondrial ribosomal protein S11)
- MRPS14 (mitochondrial ribosomal protein S14)
- MRPS15 (mitochondrial ribosomal protein S15)
- MRPS16 (mitochondrial ribosomal protein S16)
- MRPS17 (mitochondrial ribosomal protein S17)
- MRPS18A (mitochondrial ribosomal protein S18A)
- MRPS18B (mitochondrial ribosomal protein S18B)
- MRPS18C (mitochondrial ribosomal protein S18C)
- MRPS2 (mitochondrial ribosomal protein S2)
- MRPS21 (mitochondrial ribosomal protein S21)
- MRPS22 (mitochondrial ribosomal protein S22)
- MRPS23 (mitochondrial ribosomal protein S23)
- MRPS24 (mitochondrial ribosomal protein S24)
- MRPS25 (mitochondrial ribosomal protein S25)
- MRPS26 (mitochondrial ribosomal protein S26)
- MRPS27 (mitochondrial ribosomal protein S27)
- MRPS28 (mitochondrial ribosomal protein S28)
- MRPS30 (mitochondrial ribosomal protein S30)
- MRPS31 (mitochondrial ribosomal protein S31)
- MRPS33 (mitochondrial ribosomal protein S33)
- MRPS34 (mitochondrial ribosomal protein S34)
- MRPS35 (mitochondrial ribosomal protein S35)
- MRPS5 (mitochondrial ribosomal protein S5)
- MRPS6 (mitochondrial ribosomal protein S6)
- MRPS7 (mitochondrial ribosomal protein S7)
- MRPS9 (mitochondrial ribosomal protein S9)
- MRRF (mitochondrial ribosome recycling factor)
- MTRF1L (mitochondrial translation release factor 1 like)
- OXA1L (OXA1L mitochondrial inner membrane insertase)
- PTCD3 (pentatricopeptide repeat domain 3)
- RPS12 (ribosomal protein S12)

Gene list: Mitochondrial translation termination
Link: https://reactome.org/PathwayBrowser/#/R-HSA-5419276
